# neural tube patterning (GO:0021532)

Organism: Danio rerio
Source: FishEnrichr library GO Biological Process 2018
Set type: genes annotated to a Gene Ontology biological process

Genes (9):
- arl13b (ARF like GTPase 13B)
- cdx1a (caudal type homeobox 1a)
- cdx4 (caudal type homeobox 4)
- gli1 (GLI family zinc finger 1)
- gli2a (GLI family zinc finger 2a)
- hdac1 (histone deacetylase 1)
- notum1a (notum, palmitoleoyl-protein carboxylesterase a)
- tcf7l1a (transcription factor 7 like 1a)
- tcf7l1b (transcription factor 7 like 1b)
